FOXM1 (forkhead box M1) (part 5 of 6)
Homo sapiens, GTRD 20.06

Method: at least one ChIP-seq meta-cluster of the factor in the promoter, -1000 to +100 bp from the transcription start site

Bound genes, continued:
SSR2 ARID3B KLF1 PELO-AS1 CRTC3-AS1 CD2BP2 USP39 DOK5 CHMP1A SLC39A12-AS1 FCRL3-AS1 ENSG00000267986 RTN2 APAF1 KDM5C PTPN18 SDAD1 LIMCH1 AC091133.1 SPRTN ENSG00000240063 LINC02862 EXD2 HOXB-AS3 AGPAT4
LINC01739 TP53RK ZNF610 RPL28 ATP5PDP1 NME3 PPP1R21 RGS9 ENSG00000264093 LRRC34 FBXL8 CREG1 ZNF426 AHCY SYTL5 UBE3C PCGF1 NDUFB10 ENSG00000271253 METRNL TNFRSF1A ENSG00000252139 NSMAF COX17 ENSG00000282827
PDE7A ENSG00000272921 CHRM1-AS1 MIR4258 BTN2A1 MIR194-1 LINC02328 ENSG00000250762 HAGHL ANAPC10 ATL1 MT-ND3 AC010894.3 NCKIPSD ENSG00000217372 TLN1 RANBP17 ZBED8L ELOA PXN-AS1 TRAJ23 MAML2 AC013394.1 ITGB2 CARM1
ENSG00000232897 RASGEF1C OSTM1 AACS EMC9 SLC25A32 ZNF570 KIAA1328 CEP112 DAB1 LOC124900243 KLHL25 LOC100421257 DMAC2L VPS37B VIM LENG8 OR2A5 ZSWIM3 LRRC20 BMF VPS33B AC011516.1 TWF1 TSR1
AL139246.5 SETD2 UGT2B7 ENSG00000263682 SAAL1 ENSG00000142539 PLA2G2C ENSG00000269243 CFAP65 TOMM34 ENSG00000063587 SNX15 ADAM32 EVPL SNRPF MSX2 SOX9-AS1 RNF34 SANBR GNPTG HNRNPF PICALM CLSTN3 EFTUD2 AC093702.1
BLOC1S5 MOV10L1 KCNQ2 RPL37A PRKACA SLMAP C19orf38 TTC17 COG3 SSR4 MRPL53 ENSG00000276089 TPK1 SNTB2 PHETA1 DAAM1 EGLN3 SDR16C5 HSH2D ENSG00000230641 AK7 RN7SKP284 MEPCE ENSG00000236360 ENSG00000265031
NRM PDE2A-AS1 MIR7845 GOSR2 AL121985.1 MIR548C MYOM2 PRKAG1 NME1-NME2 TMSB4XP4 GPCPD1 ZNF519 AC005256.1 MTFR1 NR0B2 SHOC1 ENSG00000239445 LNP1 POLR1H MCF2L ARIH2OS ZNF862 LINC01117 PPOX AC015813.1
PPM1F ENSG00000260475 MED16 RAPGEF1 ENSG00000281676 NFKBIB AC013549.3 RABGAP1L-DT S100A10 RFX2 RILP ZNF845 TTC13 LRRC28 PIH1D1 SAXO2 BUD23 SATB2 UBXN4 PNP PHLPP2 ENSG00000196096 WDR41 TGIF2-RAB5IF ATAD1
UBE2G1 IFT27 RNU6-821P EMC8 MS4A1 SERTAD4 CORO7-PAM16 TMEM38A ATP10B CHORDC1 SLC16A9 CTNNAL1 ZSWIM1 SRSF7 RNU1-134P DIS3 ITGA10 ADH7 MOV10 ZNF585B FZD8 LINC00612 RNU6-1013P ENSG00000269755 LINC02174
PSMD6 RNF40 IQGAP3 CST9 LINC02453 MDM2 PTPN22 RNU2-37P DPP8 MNS1 ZNF394 DDB2 KDM7A ENSG00000272869 PRSS2 MIS18BP1 PPP3CA SAMD4A SLC9C1 AP003100.1 ZNF417 CYBA RPL31 ENSG00000267740 ZNF850
ISL2 GJB1 ARPC5 SPTY2D1 AP005273.1 LARP7 FBXO2 DNAJC18 KRTCAP2 ATP2C1 GPS2 ATP6V1G1P2 ENSG00000234177 DNAJC25-GNG10 AC010547.2 AL022067.1 ENSG00000175741 CCDC112 AC026202.2 CELF2 PRR18 MINDY2-DT DCAF12 LHFPL4 NARF
PLCG1-AS1 RPRD1A ENSG00000257275 SLC16A1 MIR6790 HYI-AS1 LOC124905013 SNX4 FKBP10 ST20-MTHFS TUBB4A CCDC57 EEPD1 ZNF492 IFT20 AC026785.3 SLC9A1 PRH1 ZNF738 MOCOS RTL8B CERCAM DNAJC5 ROBO3 FRS2
MIR548AA1 AC106037.3 VAMP7 H2AC16 OGA IFT122 ENSG00000259162 JAK1 ZNF391 PSD3 H2BC11 PAPSS2 FBXL20 MAPKAPK5 H3C6 PIEZO1 PNPO HUS1 NDUFAB1 KATNIP CYP46A1 SCAND3-AS1 TMEM127 RNF32-DT AP003117.2
ENSG00000257912 LEO1 COL9A1 KANSL3 NFATC2 TFAM APEH ZNF549 ENSG00000238018 COQ3 ENSG00000237753 MIR6860 CFAP20DC-AS1 MIR4437 EPN3 AL392089.1 AC023300.1 ENSG00000280187 NKIRAS2 PRKCH-AS1 AP001267.2 ALG10B JMJD4 TAS1R1 ENSG00000196826
AC108463.2 RMDN2 MIR1322 HMGA2-AS1 AC099343.2 AC009902.3 ENSG00000262777 ETF1 ENSG00000236591 CCDC74B BUD31 MBOAT2 YTHDC1 C3orf38 ENSG00000251675 UBE2W NES TUBA3FP TAOK1 ENSG00000267591 HAR1B ERG28 MIR1206 AC016773.1 CMC2
LRP12 ITGA5 EGFL8 ENSG00000228782 BUD13-DT NSRP1 MARF1 SLC31A1 PHPT1 FKBP9 TUBB3 RNASE11 RNU6-266P CCND1 ENSG00000279322 DENND1A AK9 RPRM TEX2 SCML4 PEX5 STK4-DT AGBL5-AS1 TDRD7 INTS4
MIR1915HG EIF4A1 DUS4L ATP13A5 ENSG00000271335 WDR19 NFIC AL592431.2 GCC2 WHAMM TRIM28 ENSG00000263096 SNIP1 LOC730668 PRPF18 TNIP2 SLC25A27 ENSG00000237879 PDE6D LARP1B DPY19L3-DT HIST1H3C NCOR2 RAB33B-AS1 MIR4470
ENSG00000243491 DLGAP5 CTDSPL CYP2E1 ENSG00000261778 POLB PAGE2 SDF2 A2M-AS1 SPIRE2 RUBCNL MAN1B1 AC080078.1 FIP1L1 DNAJC12 PCDH8 ENSG00000248996 COPB2 ZNF565 DOK4 SRGN WDR49 TMEM229B LAMA3 PIP5K1B
CFAP298 TMEM170A DNPEP-AS1 ERBIN AP000894.4 UGGT1 ZNF740 LIN54 SNORD114-1 ABCA4 FGF7 TTLL7 RPTOR INO80 MTCH2 ENSG00000259700 HMGB3 KANSL1L MFF-DT AC100791.2 TCF3 AC104123.1 PLCXD3 HACE1 TNFRSF11B
MIR211 IL13RA2 LRRC40 AC026202.3 COPS8-DT SSR1 FASTKD3 ENSG00000255104 ENSG00000259215 ASF1A PIK3CD-AS1 LEKR1 YEATS2 PTDSS2 ENSG00000188459 HDAC9 ENSG00000256861 FBXO5 ENSG00000270761 ENSG00000281656 DCDC2B SH3BP5L RPL23AP21 COMMD10 LEMD2
MLH3 MIR3611 LRRC51 UBAC1 TERF2 MORN4 POLR2E ZNF567 P4HA1 SUPV3L1 MAPK7 ENSG00000261575 DEDD2 NPC1 AC069185.1 DNAJC27-AS1 AC005779.2 RBM48 GMDS-DT ASB5 CLPTM1L TMEM256 ENSG00000224322 ADAMTSL5 KCNIP3
NAA38 RANBP2 IL33R RNU6-1262P MOCS2 DDR2 NIP7 RARA ENSG00000223635 RN7SL653P ST6GALNAC3 POP7 ARHGAP24 LY9 MRPL38 TRAF5 LOC124900414 TAP1 RN7SKP122 ENSG00000228453 SCEL RPLP0P2 SERPINB1 ZNF250 HNRNPA2B1
AC019254.1 UBL7-DT ENSG00000229853 PRR12 MARCOL TTF1 SCAT8 FADD MIR3189 VMA22 ALG5 OCRL CD164 NPR3 FGD4 RPL23AP81 RND2 ENSG00000246263 IBA57 TAX1BP1 SPTBN1 DUSP23 COL23A1 AL512506.1 BTBD3-AS1
MIR3168 ENSG00000261759 DNAAF8 ENSG00000254279 NEBL RFX1 ENSG00000249590 DDX39B-AS1 ERICH6 SCN4B AKAP2 FYN SYT3 GIT2 FKBP3 TARS2 NTRAS ENTREP3 FHDC1 TMEM222 EIF6 ADGRA2 HDAC4 NDFIP2 ENSG00000270775
RASGEF1B ENSG00000204709 ZNF765 SNX1 ENSG00000263809 PCDH9 ZBTB3 ENSG00000203441 PROM2 ST6GALNAC2 CEP152 GAS5 AC011374.1 NAT10 LINC01152 TCERG1 BBS1 SUV39H2 RPP21 RNU6-1236P TRIM37 RMRP PRIMPOL AP006547.1 LINC02722
AC016027.1 YKT6 AC092920.1 NFYA GNAS-AS1 CNOT7 FOXJ1 ZNF879 PET117 KMT2C PPARG ENSG00000259641 SLC9A3-OT1 NR5A2 JAKMIP1 PLAC1 RYK ENSG00000277782 ECHDC2 DPYD ZSCAN9 RAP2C KRT15 ARL2BPP10 ITSN1
SP2 NSUN3 ENSG00000238164 USP49 SRD5A3-AS1 SLC35A4 ENSG00000219027 PHF1 ADIPOR2 ATP5ME ENSG00000279886 ENSG00000213032 CD63 MSL3P1 CAMK1D ENSG00000213904 RNPC3-DT ENSG00000269145 PPP1R3F TRIM59 NDST3 C8orf33 PEDS1-UBE2V1 YTHDF1 EIF1P4
MARCHF10-AS1 EXOSC3 ENSG00000250159 AC020934.2 H2AC13 MAP3K14 HADHB ENSG00000279684 C9orf43 CEP83 ALDH1B1 TPST1 CD9 AC010280.1 ANKRD2 MDN1 AGPS-DT MTDH AC073957.1 RFC4 XKR6 ERP29 STAT2 TMEM59 PRRC1
CLTCL1 EOLA1 ARK2N EGF PLA2G4E-AS1 SOS1 GOLGA4-AS1 PABPC1L TMEM67 ENSG00000280890 ACTR1A AAAS ENSG00000253582 RHOV RPGRIP1L ZPBP ASTN2 LINC03023 ZNF121 RNU6-925P ATXN2L PDIA6 TAF6 LOC105370921 KLHL8
DNAJC27 AC005154.3 ZFYVE21 ETNK1 SP6 VEPH1 LINC01139 SYCE3 STAT3 PEX26 RNPS1 GGACT COMTD1 AKAP8 ENSG00000226510 ALYREF UEVLD FAM81A TRAV18 AL592295.4 ASB15-AS1 AL138831.1 CEBPB-AS1 CSNK2A2 AL355112.1
AL136146.2 ENSG00000218180 ZNF83 TSNAX-DT AC004156.1 TRAPPC13 RHBG AC008753.2 ENSG00000259467 PAXBP1-AS1 UBA3 OTUD6B ENSG00000233124 ENSG00000228839 ZNRF1 ENSG00000279472 SNAPIN ZBED5 TRIM69 NDFIP1 TECPR1 PSD3-AS1 NGLY1 PAX8-AS1 HSDL1
ENSG00000272896 TBC1D17 RNU6-333P NSG2 LOC101928596 ENSG00000260156 YIPF5 SLC7A6 UBE2D2 PRICKLE2-AS1 AC013403.2 CACNB3 ENSG00000280671 NDUFA11 RNU5F-1 MIR17HG OTUD6B-AS1 RC3H1 SLC7A1 BRD2 ANLN CNOT4 MLXIPL MIR604 RFC2
C14orf119 ENSG00000224616 HS2ST1 NR3C2 SEPTIN7P2 RBM12B-DT DNAAF6 ENSG00000223473 FOXO1 UBE2H RSL1D1 TMEM191A PCDHB4 ATOSA ST3GAL3 LINC02118 RPS15AP29 RND1 SURF2 RBL2 CADPS EIF2A BTG2-DT LINC00484 SLC16A5
LYSMD2 AC090692.1 AC026469.1 SNRNP48 ELMO2 WDR70 QRSL1 ENSG00000279613 FBXO32 TRAF3IP2 ENSG00000279747 PGAM5 SIX5 FABP5P5 CARS1 ENSG00000282988 IGSF23 MTUS1 PRSS23 ALAS1 EXOSC2 AL359551.1 NXT2 ELP3 ENSG00000238279
RNU1-1 CRPPA-AS1 ENSG00000256637 NFIX ENSG00000223734 ZMPSTE24 DNAH6 TAGLN OGT NEDD4 PAF1 MYO1H TCF4 SNORA28 KBTBD7 CFAP36 UGGT2 NAV2-AS4 TRAV8-3 PDZK1 RDX HMGCS1 PIGS NEIL3 GGCTP1
PGA3 CATSPERT GAS1RR H6PD TBC1D19 THAP7-AS1 DDX18 HGD POLR1F OXA1L ENSG00000247199 TMT1B TUBE1 CCDC121 CD55 KIAA0040 RPL7L1 ABR MIR3945HG ECHDC1 GPR176-DT PSTPIP1 RABGGTB CRYGEP ENSG00000255427
ZNF385A VPS37D YPEL4 AXDND1 FARSB FOSL2 CAMK2N2 EXOC3 NAV2-AS3 DDX53 LGALS14 NAA40 ZNF229 P2RX5 BCDIN3D-AS1 BLTP3B UBASH3B LOC124900430 DCLRE1C RNF13 TMEM62 EIF4EBP2 ENSG00000272523 EAF2 THUMPD3-AS1
IMP3 EIF5B TOR2A LOC124902888 PIN1-DT MIA2 MIR193BHG TMEM18-DT LMNB1 CKAP2-DT LIG1 ELAC2 SLC29A3 BLOC1S1 CFAP95 MT-TG GOLPH3 ENSG00000241990 LRRC37A3 LOC124904890 FTLP10 MT-TR TAP2 CRBN ENSG00000270673
LOC105369147 CFAP144 PEX19 MIR3663 NCOR1 NDUFV2-AS1 KDELR3 METTL5 METTL2B ZNHIT3 CLEC17A LARS1 OLFM2 TNK2 LOC124900305 HAX1 GUCY1A2 CLIC4 ENSG00000259171 FAM193B MIR5689HG ZBTB7B MORC2 OSR2 LIX1L
AC104461.1 GPX8 ENSG00000256372 ENSG00000233797 TMEM9B KRT8P41 BRINP3 CD36 RNVU1-31 RPL36AP46 CHCHD5 DCAF8 RNVU1-18 UBAC2 ZNF599 NCAPH2 DDX3Y GOLGA3 VPS50 USP38-DT PDCD1LG2 UNC79 ENSG00000282870 BICD1-AS1 RNF181
ENSG00000223605 CAV1 ENSG00000237601 WASHC2C SLC35B3 SHISA5 TGFB1I1 ENSG00000156273 IQSEC2 RPS6P17 BCL2L2-PABPN1 TCF25 CCZ1P1 ENSG00000280232 MPC1 LOC101927822 ATG4A SMARCD3 HAND2 ENSG00000256742 C7orf57 PLAAT3 PFKFB3-AS1 MBOAT4 ENSG00000273179
FAM219B EEF1A1P23 ENSG00000224727 AL035701.1 AC064807.3 MTNAP1 IL7 TGIF2 ITGB7 SNAPC5 CPLANE1 LINC03100 ENSG00000232903 F8 LINC01126 EEF1E1 ENSG00000229473 PHF5A RPAIN CNIH2 MIR4425 ENSG00000279069 THBS3 RPN1 ENSG00000224579
ZNF33A BCL2L12 CAPN1-AS1 NUP93-DT ENSG00000235088 CCDC88B HOXA4 ZNF586 HSF2 ITGA7 AL591503.1 CNIH1 SEMA7A SYCN PRKCB YEATS4 PTPDC1 ARHGEF39 GNGT2 ENSG00000275406 ENSG00000176124 UBE2C AC087257.1 SMCHD1 MCPH1-DT
ZNF732 ZKSCAN1 RNU6-1220P ENSG00000245059 MIR5696 ARV1 ULK4 TAB3 CCDC24 NASP GPATCH3 PNRC2 GTF2I GPNMB KITLG PPM1B AC005746.2 DMD IFFO2 WDR93 AC018521.3 AMMECR1L AC096992.2 FBXL2 ZNF688
DLG5 E2F4 INO80B RAI1 MIF4GD-DT ENSG00000271269 ZNF649 PIBF1 LINC00850 HOXD13 CYB5D2 UGCG PLA2G15 AC093484.4 AC018926.2 AC008608.2 AC080013.3 MAOA SLC43A2 DSTN AL162231.2 RCN1 SLC18B1 AC097358.2 TNRC6A
KCNB1 LOC105372295 RN7SL382P CHPF2 ENSG00000228918 PARD3 AC026316.2 AC006974.1 FOXC2 ENSG00000242735 ANXA3 AC104662.2 ZNF436 SAYSD1 IGSF3 MZT2A PTPRF IDI1 ENSG00000262304 RNU7-18P ENSG00000227034 ENSG00000279040 SPAAR NDRG3 RNA5SP168
NAA30 PTK2 DNTTIP2 ZNF48 LINC02009 LINC02343 ENSG00000269859 THAP6 SLC60A1 EDF1 CFAP58-DT PARP15 AC051649.1 URB1 LOC100419928 TGFBR2 ENSG00000234513 ENSG00000251161 RREB1 ENSG00000267517 QSOX2 AC018521.2 GPD1L AC009720.1 GCDH
FBXO22 LOX ENSG00000238220 SLC12A2 AC011389.2 KLRD1 MED6 ZNF407-AS1 RN7SL496P LYLDT1 TTC41P RNF32 PCDHB7 TGDS ABCA6 MIR5188 PIGO ENSG00000214826 LHX1 DEPTOR SUPT5H AP3S1 ROBO1 AC246787.2 ZBTB44-DT
ENSG00000228962 MT-ND4L NUBPL PDHA1 TIMM9 ARSA SLC25A46 ENSG00000272853 METTL2A LOC101929104 WDR11-DT TRAJ47 ALDH1A2 MYH14 AC114401.1 AC011511.3 GNG8 DMAC2 MRPL17 GLCE TSPAN6 MKS1 ARFGEF2 AC139493.2 GLYCTK
CHLSN MXD1 RNU7-140P DENND10 LRRC17 SLC25A51 SPATA41 LOC101927572 CCNG1 AL021937.4 ENSG00000270587 PHRF1 AF129408.1 MCM3 MIR4726 PTCD3 FAM53B MBTD1 RNGTT TRMT61A NACC1 CUL5 SPRY3 ENSG00000255790 C1orf56
ATP9A ENSG00000226942 PLOD3 ENSG00000256987 TMPRSS3 CZIB APOL3 CFAP20 CHKA BCL2 CPPED1 GTF3C4 NBPF1 RPS15AP22 ENSG00000234811 TRAPPC6A WASL MIR638 ATP6V0A1 TLX1 GNAI3 TYW1 ACTG1 ENSG00000214772 AC090993.1
CLK4 HNRNPR RNU6-800P COX19 AC092675.1 SRPRB ASF1B CD83 CDH24 EWSAT1 E2F7 CASP8AP2 AC005523.1 LOC101928450 CCDC28A-AS1 AC010333.3 ZRANB3 NT5DC3 MTARC1 KDM5A RPL12P25 UBFD1 SRRM5 ENSG00000266149 SWAP70
ISL1 EEF1A1P45 PLP1 YBX1 ALOX12B GDF15 KAZALD1 ING2-DT RAB3IP-DT MCM9 MRPS6 USP34-DT TEFM ENSG00000225813 ENSG00000280362 SRSF8 NRSN2-AS1 KRABD2 AC083843.2 VBP1 ATN1 EP300 ENSG00000272146 TSG101 AC044849.1
F13A1 SLC30A7 LINC01342 RNF41 MTA2 SYNE2 NPIPB2 MRPS10P1 ENSG00000203804 BDKRB2 ADAMTS15 STARD4-AS1 ENSG00000226253 FZD9 PAX3 SLC6A15 TRIP12 EGR4 SLC28A2-AS1 FBXL17 CFAP184 SPATA7 LETM1 DPY30 SHLD1
ENSG00000274934 CD83P1 FAM217B ENSG00000273571 ENSG00000264914 AC018558.2 AC080129.1 WASHC2FP AC005520.5 ENSG00000237705 DRC2 RAD51D ENSG00000267905 SUCLA2-AS1 BICRAL PARP8 ABCC5 ZNF562 CTSB ENSG00000279340 AMPD2 SRGAP1 CAMK2D AC079910.1 ENSG00000234476
DNMBP-AS1 LINC03122 STAC PPT2 POU2F3 RNF24 MTHFR PPM1E WIZ ZBTB7A WRAP73 BMI1 FANCM WDR74 RSPH14 EXOC2 ENSG00000228956 RDH14 MUL1 RGS1 TADA3 ENSG00000232162 ERCC1 ENSG00000267446 TFAP2E
FUNDC2 AC006299.1 CCDC127 TMEM71 PSMC5 IKBKE ICAM1 PDE7B-AS1 STX12 BAZ1A ATXN1L FBXO38 PTDSS1 GDI2 LOC105372165 FAU CNBD2 STOML1 PPAT SLC30A6-DT SIX2 KCTD6 ENSG00000249240 GPRC5A CAB39L
MIR6715A ENSG00000226965 AP002340.1 ENSG00000283000 TIMM29 GPLD1 ADGRL2 SLC25A10 ENSG00000182912 ENSG00000250962 VWA7 LINC02980 AC004895.1 AC087477.5 MED8 TMEM205 KRT10 ENSG00000214289 MIR6070 ENSG00000272894 LOC102723971 HTD2 ENSG00000278144 KBTBD2 ANKRD11-AS2
STIP1 ARHGAP21 DKFZP434A062 ENSG00000253553 FKBP1B CDC20-DT LINC02454 C10orf95-AS1 TRAPPC9 TCF7 COASY PTPRK PRRT3-AS1 AC130343.2 NRN1L IFT80 GIPC2 DUS3L ENSG00000214347 CC2D2A SMOX DCBLD1 RNA5SP245 GRK5 RPL36
VPS26B IL34 SVIL-AS1 RPL30 UBE2L5 ENSG00000280537 ENSG00000254554 ENSG00000254483 MAFA SERPINE2 RGMB-AS1 FAM199X AL133467.2 ENSG00000103472 SLC7A6OS GNB2 LINC01816 HGH1 NME6 NUP50-DT ZNF609 ENSG00000225173 PXK EBF4 SAMMSON
DHRS7B ZDHHC6 OAT AC008522.1 AC012081.1 ERICH6-AS1 ETFRF1 TNFRSF10B SAMD11 SRGAP2C AL121890.5 PDK1 MYRF LOC101927608 AC015712.1 ENSG00000229666 TRAV36DV7 ATP2B1 CEACAM19 TMEM51 C9orf40 S100A5 COX7CP3 SLCO4A1-AS1 WDCP
KLF11 MAGOHB QPCT NHSL3 TBX2 SFRP5 RHOBTB2 NDUFAF8 MTMR12 SUCLA2 FLT3LG ANKZF1 ENSG00000268400 AL732314.6 RUNDC1 SAXO1 ANGEL1 HERPUD2-AS1 MARK4 ENSG00000256540 BCKDK SBK1 MIR99AHG PAQR4 SEMA3B
LOC101928107 LINC02550 PRR7 CENPB CASP3 CCN5 PRKAR1A ENSG00000234062 AC005609.5 SLC25A33 AC008667.1 NYAP1 STK11IP ENSG00000254010 CARD8 ENSG00000250256 FCHO1 MRPS30-DT CELA2A PRORP DNAAF19 ACVR2A UHRF1 ENSG00000235181 FBXL13
LACTB2-AS1 ZSCAN31 ENSG00000248537 AL109976.1 GPKOW CCDC184 MACROD2 CSGALNACT1 ENSG00000261711 LOC105375878 MED30 RNU5A-7P MTNAP1P1 ITM2A LOC124903372 RAB3GAP1 SNORD54 VPS33A CLEC12B ERGIC1 TRIM21 UQCRH LAMB1 CHL1 HMGN4
LINC02241 AC090198.1 SUMO2P19 ENSG00000230022 CNTROB PLD6 LMAN2L TBC1D10A RNU6-1 SLC23A1 AL160408.2 SSBP2 R3HCC1 TMEM165 TMEM114 ENSG00000255136 ENSG00000245910 SORCS2 SLC25A42 MEAF6 HISLA NUP88 BAHCC1 USP28 CYP24A1
ENSG00000249540 TXNDC12 CEP192P1 HAVCR2 NDUFAF1 CLCC1 JAKMIP2 GYS1 CSF3R PEAK1 GAR1-DT AC008957.3 EVI2A NEDD1 ENSG00000273596 SERPINI1 SERPINH1 TMEM209 PAX5 APTX ENSG00000261242 BIRC5 SPDEF BRSK1 CLMP
ARAP1 ENSG00000273025 CROCCP2 ZFAND5 MAGT1 VSTM5 RNF167 SDC1 ENSG00000277466 ENSG00000282995 LEMD1 GYPB SLC45A4 CD8A HTT RPS8 CHROMR AL354919.2 MIR7974 MCEE SPECC1L MRPL43 RNU6-169P LINC00471 ENSG00000253603
TTC7B-AS1 LRRC77P FAM218A SCIRT ENSG00000270269 ENSG00000270177 MICU2 E2F5 ENSG00000218574 ENSG00000255507 ZNF865 SIRT4 AC009093.4 KLHL21 ZNF780B AC002310.2 MISP3 DHX38 DGKZ ZNF234 TBL1XR1 TPBG ENSG00000216519 SGCE DNASE2B
ENSG00000241767 HIPK1-AS1 NOPCHAP1 SMIM29 ENSG00000170919 ENSG00000259130 MICALL1 TMEM11-DT ADAM17 HRAS MPHOSPH6 SMARCA2 PRKAA1 ENSG00000232874 HYAL3 PFDN1 TSN PPP3CA-DT NALT1 AC246785.3 RRBP1 ENSG00000257896 FEZF1 PLAUR ENSG00000232229
ARHGAP15 ENSG00000224897 TLR6 AC245060.6 AC015908.4 FURIN MAPK6 IL12A-AS1 RSAD1 QTGAL CRABP2 PAX6 COL11A2 RPH3A IMMP2L PIP4K2B EVI2B AL137071.1 VARS1 AP001189.5 AC010997.3 ENSG00000272762 DCLRE1A CECR2 PTAFR
RPS24 ABCF1 CTC1 RIOX2 LIG3 TRIM32 DAPP1 METAP1 AC008735.2 CLN5 ENSG00000226944 THOC1 ENSG00000279320 ARRDC1-AS1 PLEKHG5 FGD3 SLC16A11 CDK11A P3H2 ANKIB1 GLI4 USP42 ZNF462 PSMC2 CHMP1B
ENSG00000253455 Z98749.1 ENSG00000234174 DAAM2 DEPDC1-AS1 TRPT1 ZMAT1 HK2-DT TTC23L ENSG00000231188 PPP1R3B PPT2-EGFL8 ENSG00000249745 RNF146 TERB2 CARD10 REEP3 S100A6 SMC4 ALPK1 CRYZL2P-SEC16B SP1 NEK1 ENSG00000244668 MCU
ENSG00000258711 PLRG1 BEX3 RNF227 ZC3H4 PANK1 POU2F1 COMMD6 Z99572.1 ZNF878 SPTAN1 RABL3 ENSG00000223396 JUNB ENSG00000260565 CCDC149 ENSG00000228350 KCNC3 AHI1-DT C15orf61 MRI1 PTPN13 GRAMD2B NR2C2 ENSG00000249986
GPER1 ZNF300 ZKSCAN3 RNU6-703P ETAA1 ENSG00000200895 TMEM170B ZKSCAN8P2 SLC9A7 ENSG00000280138 NAXE MT-TI RPS16 CNTRL SEMA3C RNU6-920P UBE2T LMNB2 CTSF PRSS56 TOMM22 ZNF76 WEE1 MAGIX SMIM26
GNB5 GUK1 GARS1 LOC730338 SLC2A5 LYN PPP1R3E KDELR2 DNAJC19 AC009509.2 TEX38 FLJ13224 AC068196.1 AC111149.2 FASTKD5 VAV1 UBE2Q1 APOC1 BICD2 ADNP PLCH1 MIR4669 RNU6-161P MIR7-3 RAB5A
LDB3 SF3B3 IDH1-AS1 CRISPLD2 CDC14B RAB6A APOL1 SERINC4 ATF7IP ATP1B3 ARRB1 LY6S-AS1 ZNF66 HCP5 NELFB ETFDH EXOSC7 ENSG00000270024 LINC02303 LSM8 MECOM VPS54 USP6NL JPH2 ENSG00000272277
SDAD1P1 ATG9B RASD1 ENSG00000232354 ENSG00000213160 MAD2L2 RGPD8 SLC17A5 ING4 TAF9B H3C10 DNAJA2-DT ENSG00000267334 FHIT MMS19 PSMA2 AC073389.1 ENSG00000272865 ODR4 ZCRB1 FHAD1 TMX2 C1QL1 RAN MIR7111
NRBF2 CUL1 MSC-AS1 SLC1A5 ZNF146 MIR3913-1 AP000439.3 C8orf82 TOMM40L SEPTIN7-DT PKIB RUMY2 AL451085.1 CAPN2 TP53BP1 GLO1 AGAP2-AS1 DAB2IP LRRC14 ENSG00000280046 SLC9A8 CEP43 FBXO34-AS1 H3C12 ENSG00000228903
CLSTN1 PRDM16 ACY1 SUPT4H1 PRDM10 POLK LINC02756 ENSG00000232202 PCBD1 RMI1 SDC2 POLD3 CPNE7 AC011352.3 XIST AC001226.1 TEAD4 CDCA5 LINC00652 NCK1-DT MYO5C TESK1 TAF1C ZNF783 GOLT1B
RNF4 NBDY ENSG00000272617 NFS1 ENSG00000225511 PITHD1 SYDE2 GLIPR1L2 BICDL2 CFL1P1 TACR1 ABCC3 MIR5707 ENSG00000261471 HDHD2 ENSG00000272502 RNU7-130P KALRN DEFB121 VDAC3 PINX1 GINS4 DDX24 SLC16A13 MIR3665
BBS12 SUFU AL133297.1 AC012501.2 KDM2A FNDC3A ENSG00000233352 CACYBP PADI3 ZNF554 ZUP1 ENSG00000260702 SPOP EIF4A2 RBM23 CDC26 TAF11 ATMIN ENSG00000230630 DDOST ROCK1P1 ENSG00000245904 ENSG00000258230 AP003068.3 R3HDM2
DNAH3 RN7SL688P DGCR6L ENSG00000228242 LOC284788 TUBGCP2 ENSG00000227398 MARCHF8 SLC41A3 LOC124906712 STX19 BX284668.6 PJVK KPNA3 TMEM143 ANK3 LINC00662 ENSG00000237797 ZNF384 KRT16 ENSG00000259080 ZNF419 DDIAS AL137802.2 ENSG00000227925
MYO1B-AS1 TUBA1B AC068675.1 ENSG00000256028 TMEM63C BLCAP ENSG00000261514 SYS1 PCNX3 SLC33A2 ENSG00000264148 PKP2 COX5A RNF11 ENSG00000256164 TMEM216 GPR55 LINC01888 UQCRC1 LCMT1 ENSG00000250343 TAF5L RBM22 KIF1B FAM221A
CHST7 NRDC MIR217 NDE1 LCOR BRD3OS SDCBP2 ENSG00000243243 IMPA1 RASSF6 HRCT1 CUEDC1 TSPEAR-AS1 B9D2 AP001172.2 ENSG00000204860 COMMD8 MINDY1 CACTIN ARRDC2 GRHL3 LINC02734 PRSS12 SDF2L1 AHI1
DLAT GREB1L ENSG00000262633 APP-DT ENSG00000274823 AC127521.1 DEPDC1 GGH AP000547.3 STK32A GNPTAB ENSG00000249216 IL6R AC024257.1 MIMS2 TLR5 FBXW5 AEBP2 GCAT TAL1 RBMS3-AS2 RTCB MPIG6B CNIH4 BCKDHA
CAP1 CCDC77 AC078846.1 SUGT1P1 AL390066.1 LAMTOR2 UBE2J2 AMMECR1 ZBTB20-AS4 PAIP2 ZNF346 ADPRS AL021878.2 COPS5 HSD17B14 AC017015.2 SELENBP1 SNAP29 NCAPH LINC00706 NELFE SNCAIP-AS3 HECW2 METTL14 AC036222.2
RNU4-32P MIR4435-2HG DNASE1 SLC13A3 KDM4C PRSS21 AL121759.2 ENSG00000275359 SLC35E3 NDUFB4 SNRPB RNF216 ENSG00000264813 KRABD4 XKRX DLG1-AS1 ZNF875 FOCAD-AS1 PRSS1 LIN9 ZIC2 LINC01149 AC004477.2 CD86 PPP6C
SFXN4 LYRM7 GATA2 GAPDH CREBZF RPL21P104 ENSG00000263312 ABCG2 C1orf105 SYNCRIP ENSG00000238132 TSPAN1 PELI3 KRTAP3-2 GRK2 MYO5B NUTF2 MYL6 MMACHC RPL7 ECSIT ENSG00000230832 ZNF319 CTBP1-DT CEP15
HMX2 SCP2 PLS1 NDUFC2-KCTD14 NKX2-1 TNFAIP2 ENPP1 SLC6A20 AC005324.5 TMEM263 ENSG00000282978 RNU2-6P ITGA3 RFXAP AC027335.1 SH3GL1 ENSG00000227486 AP000944.1 GALNT11 ENSG00000231547 ABRAXAS2 DCAKD HCFC2 YIF1A ENSG00000254842
ENSG00000270861 DNAH2 AC007881.2 ENSG00000283219 ANAPC15P2 FLJ46284 SEPHS1P6 USP7 RNF166 LINC00501 BRIX1 ENSG00000277752 PLSCR5 NOP58 ENSG00000280211 LAMTOR1 DNAJB14 AGL CCNDBP1 LOC107986277 ASTE1 ARHGEF6 NCAM2 DHX34 RRP8
ENSG00000259669 ENSG00000225975 SNRPE LNPK RAB11FIP5 RUMY1 CCT4 IKZF2 ENSG00000222024 HIST2H2AA4 CPOX RNU4-92P RN7SL225P LINC01852 EEA1 ENSG00000279865 SPON2 CHMP4A ENSG00000215067 LOC105377329 RAMAC CARMIL2 ZNF625 FAM149B1 TNFRSF21
TRA2A SYNJ2BP POLR3C SH3PXD2A-AS1 KCNJ5-AS1 ESRP1 ATAD2 EEF1A2 CCT8 TACR1-AS1 MIR196A1 AC025810.1 ENSG00000267432 TNFRSF17 PGGT1B GABRE RSPH4A LRPPRC PMS1 JADE1 CBX7 HCG15 MFSD2A GATA6 TBCEL
HM13-AS1 IFT25 ENSG00000228098 ROGDI SERINC3 SEMA4D AC132872.2 AC012313.9 TSPAN19 AL162311.3 ENSG00000259564 ENSG00000232412 CEP76 CAPN8 B3GAT3 KLK6 RTTN RHAG SRP14 NUP188 FBXO7 PCDHB16 PRR11 MADCAM1 C1orf52
ATP8B2 ENSG00000260735 ZNF341-AS1 ART4 TPRG1L PNKP ENSG00000237945 ENSG00000224220 GOLGA5 ANGPTL6 RNF139 AC024575.1 GRHL2 CCDC144CP NT5C MESP1 CERT1 MT2A TRIP6 NRXN3 SNORD22 ZC3H10 ENSG00000242759 TUBA4A HENMT1
ASB15 CXXC5 AMOTL2 SLC60A2-DT ENSG00000263748 BCL2L13 SULT1C2 CLTA ENSG00000283515 GNA13 FBXO10 VIM-AS1 TACO1 ENSG00000260395 HNRNPL MRTFA PTPRC NMRK1 CSRP1-AS1 DDX41 REXO2 MYO10 LINC02724 AC092431.1 HSPA4L
DNAJB11 ENSG00000255267 NAE1 AL020997.2 TAS2R5 ENSG00000224669 FHOD1 TTC8 TCAM1P ENSG00000258384 RPS20P23 TSPAN31 ATPAF1 OVCA2 NEK11 PAIP2B MIR5192 NEO1 GLIS3-AS1 PAQR7 ANKRD44 LOC124904546 ENSG00000223485 MSL1 UCA1
KLHL27 WDR87 SLC15A3 RNU6-1276P RPL30P9 PLP2 NCOA6 SNORD95 ZSWIM4 ENSG00000259354 RETREG2 SLC71A3P EIF3G RNU6-316P ENSG00000230118 HSF1 AC090206.1 CDH23 STRBP SNORD30 ZNF616 PRCC REXO1 IFNLR1 Z98752.4
ACCS ZNF552 ASB16-AS1 EDEM3 EDC4 SMARCA5 TNRC6B BEGAIN CCDC167 ZNF644 MRGPRG-AS1 MIR25 CPNE3 EPIC1 PLSCR3 CLDN1 KIDINS220 PLEKHF1 KSR1 HOPX ENSG00000272734 ST3GAL5 OGFOD3 ARMH3 EXOSC6
RNU1-93P TTLL13 ELAVL2 RIMOC1 CRTAP MIR4282 LAPTM4A DEF8 ZNF774 ENSG00000226864 DCDC2 ASAP1-IT2 RCOR1 DIP2B CD22 ENSG00000224671 GOT2P3 TEDC2-AS1 TACR2 COPS4 ENSG00000206417 ENSG00000233626 LSM1 LAP3 TRBV30
LINC00383 LRRC37A6P ENSG00000245526 PTTG1IP ENSG00000272639 ENSG00000232409 VPS9D1 ENSG00000249406 EHD3 ENSG00000235354 GABARAPL1 NCOA5 H2AC17 VRK3 PAGR1 MAML3 RBMS3 COQ7-DT ENSG00000230866 PAXIP1-DT HLA-F GALNT6 UBE2D1 LINC01140 DET1
AC067930.1 AC073842.1 ENSG00000273734 SPDL1 GOT2 SOAT1 AC004054.1 BTBD1 RPS18 COG2 ZNHIT1 UTP4 MED1 PIN4 PATZ1 FSTL1 TNC TMTC4 ENSG00000242136 TMC1 ENSG00000272195 CD99L2 MIR9-1HG SNORD104 ZNF23
ENSA WDHD1 MIR4259 PGPEP1 COL4A6 PAXBP1 AC011450.1 ENSG00000279539 DYNLT3 SNORD1A UBC ENSG00000224222 RPL17P2 AL117378.2 SLC2A8 AC137630.3 DR1 FMO5 AIDA SNAPC4 LSS NAV2 PCNPP2 SULT1A1 SLPI
B3GNT5 NBEA PKDCC FBXO16 ANKRD11 LMBR1L PRO1804 HIGD2B C12orf42 KHDC4 ACACB CCDC180 DCAF15 AC012186.2 TANC2 ENSG00000248578 SUMO2 ENSG00000261487 RPAP3 GLUD1P3 C1orf54 RPS29P25 RAI14 SLC66A1 DAPK3
ENSG00000260874 BNIP2 PTGR2 CYCS FHIP2B BNIP3L ANKS3 SELENOM NFE2L3 OSER1 SLC49A4 AC103724.3 ALDH3B1 TEP1 ENSG00000229692 DDX39B RO60 ALG2 LINC01214 CASP8 PYGL ADSS2 TRMT10A CORO2A RNU4ATAC
PPFIA1 SFSWAP LCP1 ENSG00000278026 COMMD1 LEF1-AS1 LOC124900275 RN7SKP193 ECI2 RPLP1 C2CD2 TTK ENSG00000215158 CCDC102A PCDHA13 BIVM GOLGA2P1 MUC5B NCOA7 AARS2 LOC124901449 LOC112268018 CSTF1 ENSG00000234261 ENSG00000235013
UNKL MYH9-DT PLEKHJ1 AGK-DT TMA7 RINL HPRT1 TANGO2 LINC01322 PRCD SLC23A2 DHX37 ID3 DNAJC30 ZNF778 LOC389199 PVRIG KRT42P RNU6-727P RP1 GSTK1 ADCY7 MT-CO2 NMT2 AC009113.2
CCDC148 ENSG00000196951 CAVIN3 TMCO1 RPL14P1 YPEL2 PDPR2P FAM13A LOC124900229 WDR20 ANKRD11-DT MBD3L1 JUN LOC105370489 MOAP1 ESYT2 ENSG00000227959 ZNF793-AS1 BIN2 TROAP EPS15 SEMA3D HDGFL2 ENKD1 RBM27
MRNIP ANKRD46 LRP5 WEE2P1 GTF2IP12 ME1 EIF3D PKIG RBM15 WDR77 LINC01730 LAGE3 IL6ST KCNV1 TFDP1 AGPAT1 UBQLN1-AS1 CIDEC PDP1 AL360181.4 SSPN-AS1 GUF1 AC090844.2 CSNK2B MESD
B2M SETD4 CDK5RAP2 CNTD1 ENSG00000260742 PLXNA4 BEST1 NCAPD2 ERC2 MICAL2 RPS29 SNRPD2 TSEN15 IQGAP1 ENSG00000255400 MTTP AC026770.1 EXOC8 HSPG2 PAM SYK PLPP5 SASH1 LRRIQ3 ENSG00000225650
FPR3 GCKR HAUS8 ACTR8 ENSG00000255073 AC007950.2 BBOX1-AS1 CBLN3 ENSG00000224680 LINC02652 TRIM23 PDCD6IP AC009779.5 SMASR ATG10 CASKIN2 VWA3B PSD4 LINC01305 RPS10-NUDT3 RAB12 CAPN13 EPCIP-AS1 PNO1 AC025437.4
MAP2K5-DT AC004691.1 MIR4435-2 TRIM68 AC087362.1 LINC00494 NMB NUDT4 VPS13A ENSG00000229625 CCZ1 ACAP2 AL357033.3 ANK2 SLC24A1 CSTA ENSG00000226273 LRSAM1 RAET1E-AS1 ZNF304 AC124069.1 RPP14 RPL23AP82 ARHGAP4 NFE2L1-DT
EMSY-DT UPF2 ENSG00000260914 AL034374.1 CPSF1 SPRING1 PPWD1 LOC101929566 ZNF429 STK32B PPM1K-DT IGF2BP2-AS1 LANCL1 PTPRA ENSG00000280603 MSRA RNF182 PINK1 SPCS3-AS1 LOC105371956 AC009093.6 TFPI H3P3 ZNF790 ENSG00000223631
GEMIN5 RPL22 ENSG00000280734 CACHD1 ENSG00000228252 PDXP-DT RASGRP2 VPS28 DDX52 AC120024.1 CPEB2 NPM3 REV1 NCEH1 SYCE2 PIK3CA-DT AQP10 MIR5698 DELE1 C20orf203 RNF19B ENSG00000283108 CNTF ADAM19 SNX30-DT
AKAP6 HR PRNT RBM28 ENSG00000213409 MAEL SLC12A9 AL359258.2 MYO1F SNHG10 RHOH FBXW2 AC135050.5 AMZ2P1 TYRO3 C1RL-AS1 ENSG00000186184 ENSG00000230710 UBE3B SNRNP40 FKBP1A MMP11 ELL LOC101928008 AL645941.1
ACAP1 PSPH ENSG00000279356 CDK13 STRA6 FAM120A EML1 CLDN4 GCA ANKMY2 LRIG3-DT ENSG00000273331 ZFP64 FOXO4 ARAF MEIS2 GGCT ENSG00000267797 LYPLAL1-DT ENSG00000253395 SNX12 RPUSD2 CD40 ZFAND2A-DT CARHSP1
CSE1L COX6C NUCLEOLIN LMNTD1 COL16A1 KCNN3 DLX1 RN7SL434P SMKR1 NUS1 CTSS LOXL2 LRP6 TBC1D14 FLJ33534 RMDN3 ODC1 NCSTN PTEN GFI1 PRIM2 CNPY3 RAB10 L3MBTL2 LOC124905134
ENSG00000229539 CLCN2 PIK3R2 AL358472.4 POFUT1 CEBPZOS ENSG00000267110 AP004609.3 ZBED11 CATSPERD CCNF PCDHGB5 AQP11 ENSG00000215448 LINC01433 ZDHHC7 MIR4756 ENSG00000277830 ZMYM4 ENSG00000248050 PTK2B VPS29 SCIN PIGO-AS1 MPHOSPH8
CAPN7 ENSG00000225642 ENSG00000248884 TXNIP DECR2 EIF3M CORO1A SMIM5 CD80 RBBP6 VPS4A OGG1 ABLIM1 LINC02321 AC003102.1 ERCC8 ENSG00000177822 PCDHB8 NDUFS2 MHENCR USP5 RPL7P30 AP1G1 PCP4 MTMR4
SAMD14 HDAC2 ENSG00000271612 POGK LOC100420385 NMNAT2 C20orf144 AC009102.2 NEK8 ALG1L9P RNU6-1309P RNF207 ENSG00000257155 AC079598.1 SYNJ2 TUBGCP4 PRPS1 RB1 DNM1L SART3 CHD5 RNF128 LILRB1 ERN1 PORCN-DT
ASH1L RFWD3 CLCN6 YIPF7 MRPL9 IGFL2-AS1 SNX22 HIP1R CDK9 NEK2 RALGAPA2 CEP126 ABHD17A LINC02026 NIPAL1 PGLS CCR1 ZNF286A CYTOR PSMA7 LOC124904522 TIMM8A POLR1C ADCK1 TRIM66
ASH2L VMAC P3H2-AS1 NOP10 LITAF NR1D2 LOC124909376 PPP1R13B-DT AC016831.1 ENSG00000250767 ENSG00000278915 ENSG00000265451 AL365436.2 PMCH SEC61A2 ENSG00000261459 CAPRIN1 ENSG00000181135 TRIP10 ENSG00000223479 MIR1207 NTRK1 HOXB3 CARMIL1 DERL3
SLC17A6 RPL17P41 EIF2AK1 MRPS33 AC004839.2 CDKN2D SEC11C RSRC1 LINC01363 AC011518.1 DSC3 LINC00862 SLC1A4 ENSG00000258674 TMEM60 LINC02611 AL109659.2 PRSS27 HMGN1 ENSG00000269188 AMT C5orf22 ATP5MF-PTCD1 DNAH12 ANP32A
ATXN7 ZNF296 ENSG00000223935 SAMD3 HDAC3 ENSG00000234076 DBF4 KGD4 NFKB1 SLTM TMEM106B RNU6-450P SUDS3 HACD3 RPS21 RP9P ENSG00000255921 ENSG00000251583 TMOD3 CYBC1 LINC01864 ZNF354B TGFB2 CLDND2 PSEN1
PSMB6 OSMR ARAP2-AS1 NOC3L CIAO2A LOC100419977 AC068189.1 ABHD10 DPY19L4 INKA2 EEF2K ANKS6 FAM86DP NAA11 PANO1 RNF224 MICA-AS1 ENSG00000227953 TUBA8 ENSG00000279025 NUDT5 ENSG00000217268 PCDHB2 PHACTR4 MT-ND6
LYRM4 MYO1C DPP9 FAM168A ATP6V1G1 ALKBH8 GIGYF1 LOC124900397 NKAP RASAL2 SAMD10 MSX1 PATL1 FOXK1 BZW2 CAMK2G EMP3 AC093424.1 SCARNA5 MAGI2 DYNLT1 WDR26 BMS1P4 CASTOR3P TAGLN2
